GO term: cerebroside transfer activity
Species: Mus musculus
Database: Gene Ontology annotations
Description: Directly binding to a cerebroside and delivering it either to an acceptor molecule or to a specific location.
Identifier: GO:0140340
Synonyms: cerebroside carrier activity
Parent terms: is a glycolipid transfer activity; is a ceramide transfer activity
Aspect: molecular function
Evidence codes: IEA electronic annotation; ISO sequence orthology

Genes annotated directly (2):
- Plekha8 (pleckstrin homology domain containing A8): enables, IEA; ISO
- Pltp (phospholipid transfer protein): enables, IEA; ISO
